# DEx H-box helicases activate type I IFN and inflammatory cytokines production

Organism: Rattus norvegicus
Source: Reactome, Enrichment Map gene sets
Note: members projected from human orthologs

Genes (6):
- Dhx36 (DEAH-box helicase 36)
- Dhx9 (DExH-box helicase 9)
- Irf7 (interferon regulatory factor 7)
- Myd88 (MYD88, innate immune signal transduction adaptor)
- Nfkb2 (nuclear factor kappa B subunit 2)
- Rela (RELA proto-oncogene, NF-kB subunit)

Identifier: R-RNO-3134963.1
